# gamma-aminobutyric acid:proton symporter activity

Organism: Escherichia coli K-12
Source: Gene Ontology annotations
Aspect: molecular function
Evidence codes: EXP inferred from experiment

Enables the transfer of a solute or solutes from one side of a membrane to the other according to the reaction: gamma-aminobutyric acid(out) + H+(out) = gamma-aminobutyric acid(in) + H+(in).

Genes annotated directly (1):
- gabP (4-aminobutanoate:H(+) symporter): enables, EXP PMID:8297211

Identifier: GO:0015495
Synonyms: 4-aminobutanoate:hydrogen symporter activity; 4-aminobutanoate:proton symporter activity; 4-aminobutyrate:hydrogen symporter activity; 4-aminobutyrate:proton symporter activity; GABA:hydrogen symporter activity; GABA:proton symporter activity
Parent terms: is a amino acid:proton symporter activity; is a gamma-aminobutyric acid transmembrane transporter activity; is a secondary active monocarboxylate transmembrane transporter activity
